# carnitine O-octanoyltransferase activity

Organism: Rattus norvegicus
Source: Gene Ontology annotations
Aspect: molecular function
Evidence codes: IBA biological aspect of ancestor; IDA direct assay; IEA electronic annotation; ISO sequence orthology; ISS sequence or structural similarity; TAS traceable author statement

Catalysis of the reaction: (R)-carnitine + octanoyl-CoA = CoA + O-octanoyl-(R)-carnitine.

Genes annotated directly (3):
- Cpt2 (carnitine palmitoyltransferase 2): enables, ISS; IEA; ISO
- Crat (carnitine O-acetyltransferase): enables, IEA; ISS; ISO
- Crot (carnitine O-octanoyltransferase): enables, IDA PMID:11023836; TAS PMID:7495866; IEA; ISS; 2 more

Identifier: GO:0008458
Parent terms: is a carnitine O-acyltransferase activity
